Conus ateralbus: curated Gene Ontology annotations
Source: UniProt-GOA
Evidence codes: EXP inferred from experiment

extracellular region (cellular component, GO:0005576)
- A0A3G6IHA6 (Delta-conotoxin AtVIA): located in, EXP PMID:31344776
